Gene group: Sprouty related EVH1 domain containing  (SPRED)
Species: Homo sapiens
Database: HGNC gene groups
Description: References: PMID:17691106, PMID:19597303.
Identifier: HGNC group 2309

Members (3):
- SPRED1 (sprouty related EVH1 domain containing 1)
- SPRED2 (sprouty related EVH1 domain containing 2)
- SPRED3 (sprouty related EVH1 domain containing 3)
